# EXOSC8

Organism: Homo sapiens
Source: Enrichr library BioPlex 2017
Set type: proteins that physically interact with the named protein or belong to its complex
Resource: http://bioplex.hms.harvard.edu/

Genes (15):
RBM7 EXOSC9 C1D EXOSC4 EXOSC7 EXOSC2 ZCCHC8 PXN EXOSC3 HBS1L EXOSC1 DIS3L MPHOSPH6 EXOSC5 EXOSC10
